Organism: Homo sapiens
Source: miEAA, miRPathDB GO Biological process mature

microRNAs (4):
hsa-miR-133b hsa-miR-6825-3p hsa-miR-1-3p hsa-miR-133a-3p

microRNA set: actin-mediated cell contraction
